Organism: Homo sapiens
Source: TISSUES (Jensen lab), knowledge channel; confidence from 1 to 5
Aspect: BrendaTissueOBO

Genes annotated directly (1):
- DVL1 (dishevelled segment polarity protein 1): confidence 4, UniProtKB-RC

Term: sympathetic nervous system
One of the two divisions of the vertebrate autonomic nervous system (the other being the parasympathetic nervous system). The sympathetic preganglionic neurons have their cell bodies in the thoracic and lumbar regions of the spinal cord, and connect to the paravertebral chain of sympathetic ganglia. Innervate heart and blood vessels, sweat glands, viscera, and the adrenal medulla. Most sympathetic neurons, but not all, use noradrenaline as a post-ganglionic neurotransmitter.
Identifier: BTO:0001832
Parent terms: is a peripheral nervous system; part of autonomic nervous system
Child terms with annotated genes: sympathetic chain (1)
